Disease: syndactyly type 1
Species: Homo sapiens
Database: Alliance of Genome Resources disease annotations
Description: A syndactyly characterized by complete or partial webbing between the third and fourth fingers and/or the second and third toes that has material basis in heterozygous duplication of a region of chromosome 2q34-q36.
Identifier: DOID:0111816
Synonyms: CHROMOSOME 2q35 DUPLICATION SYNDROME; SD1; SDTY1; syndactyly type 1, with or without craniosynostosis; syndactyly type I; zygodactyly 2
Parent terms: is a autosomal dominant disease; is a chromosomal duplication syndrome; is a syndactyly
Evidence codes: IAGP association of genotype and phenotype

Associated genes (1):
- IHH (Indian hedgehog signaling molecule): implicated, IAGP PMID:21167467
